# abnormal thalamus morphology

Organism: Mus musculus (genes given as human orthologs)
Source: Harmonizome dataset MPO Gene-Phenotype Associations
Set type: phenotype
Association: gene-phenotype associations from phenotyping studies of knockout mice
Measurement: association by various assays depending on phenotype

any structural anomaly of the large ovoid mass of paired bodies containing mostly grey matter and forming part of the lateral wall of the third ventricle of the brain (Mammalian Phenotype Ontology, MP_0000832)

Genes (41):
CHRNB2, MAPK8IP3, ARX, NCOA6, ZIC3, ADCY1, ATRN, SOD2, MT3, CYCS, ZIC5, FOXG1, TENM2, AP3B1, CD40LG, CTNNB1, SOX2, FEZF2, IREB2, TAL2, EPHA4, PAX6, NCOR1, AGTPBP1, FKBP8,
DISC1, DYRK1A, NEUROG2, ZDHHC13, PRNP, HTT, HSD17B2, AGTR1, AGTR2, CD247, VAC14, ARSG, MYCBP2, ZNF423, B2M, APAF1

Link: http://www.informatics.jax.org/searches/Phat.cgi?id=MP:0000832
